GO term: cellular response to mechanical stimulus
Species: Macaca mulatta
Database: Gene Ontology annotations
Description: Any process that results in a change in state or activity of a cell (in terms of movement, secretion, enzyme production, gene expression, etc.) as a result of a mechanical stimulus.
Identifier: GO:0071260
Synonyms: cellular mechanical stimulus response
Parent terms: is a response to mechanical stimulus; is a cellular response to abiotic stimulus; is a cellular response to external stimulus
Aspect: biological process
Evidence codes: IBA biological aspect of ancestor; IEA electronic annotation; ISS sequence or structural similarity

Genes annotated directly (4):
- PDE2A3: involved in, ISS
- PIEZO1 (piezo type mechanosensitive ion channel component 1): involved in, IBA
- PIEZO2 (piezo type mechanosensitive ion channel component 2): involved in, IBA
- SOX9 (SRY-box transcription factor 9): involved in, IEA; ISS

Genes annotated directly: involved in, IEA (39):
ANKRD1, BAD, BCL10, CASP2, CASP5, CASP8, CD40, COL1A1, CRADD, F11R, FADD, GADD45A, IL1B, IRF1, KCNK4, LTBR, MAP2K4, MAP3K1, MAP3K14, MAP3K2, MAPK3, MAPK8, MYD88, NFKB1, PECAM1,
PLEC, TEK, TLR3, TLR4, TLR5, TLR7, TLR8, TMEM150C, TMEM87A, TNFRSF10A, TNFRSF10B, TNFRSF1A, TNFRSF8, TNFSF14
